# MP_ABNORMAL_FERTILIZATION

Organism: Mus musculus
Source: MSigDB 2026.2.Mm, Mammalian Phenotype Ontology

anomaly in the process beginning with penetration of the secondary oocyte by the spermatozoon and completed by fusion of the male and female pronuclei

Members (225):
4930451I11Rik, 4930590J08Rik, Ace, Acr, Acrbp, Actl7a, Actl9, Actrt3, Adad1, Adam1a, Adam2, Adam24, Adam3, Adam5, Adam7, Adcy10, Adcy3, Agfg1, Agpat3, Ahr, Ambp, Apob, Arhgdia, Armc12, Arrdc5,
Arsa, Atp1a4, Atp8b3, B4galt1, Bcl6, Best1, Brwd1, C2cd6, Calr3, Catsper1, Catsper2, Cbfa2t2, Ccdc136, Ccdc87, Ccer1, Ccnyl1, Cd46, Cd9, Cep128, Cep78, Cfap206, Cfap97d1, Cftr, Clgn, Cox7b2,
Cplx1, Crisp2, Crisp4, Csf1, Csl, Cst3, Cst8, Cstf2t, Ct55, Cyct, Cylc1, Dcst1, Dcst2, Defb19, Dkkl1, Dnah1, Dnhd1, Efcab9, Emc10, Enkur, Ephb6, Eqtn, Esr1, Fbxo24, Fer1l5,
Fetub, Fkbp4, Frey1, Fyn, Garin1a, Garin1b, Garin2, Garin3, Garin4, Garin5a, Garin5b, Gba2, Gk2, Glipr1l1, Glra1, Glrb, Gm128, Gm773, Golga3, Gopc, Gpr149, Gpx4, Grid2, H1f7, Hadh,
Hexb, Hipk4, Iftap, Inpp5b, Iqcf1, Iqcn, Irgc, Izumo1, Izumo1r, Kcnu1, Kdm3b, Kif9, Kmt2e, Kpna4, Lcn8, Lcn9, Ldhc, Llcfc1, Lrrc23, Lrrc52, Lsm14b, Ly6k, Lypd4, Lztfl1, Mfge8,
Misfa, Mmel1, Morn2, Mtmr14, Ndc1, Nectin2, Nicol1, Nlrp2, Nos2, Nos3, Npc1, Nphp4, Oaz3, Odf1, Or4m1, Osbp2, Ovch2, Pabpc1l, Parp11, Patl2, Pcsk4, Pfn3, Pfn4, Pgap1, Pip5k1a,
Pip5k1b, Pithd1, Pla2g3, Plcd4, Plcz1, Pltp, Pmis2, Ppp3cc, Prkaca, Prm1, Prm2, Prnd, Prnp, Prss21, Prss37, Prss54, Prss55, Prss59, Ptger2, Ptgs2, Ptx3, Reep6, Rimbp3, Rimklb, Ros1,
Scarb1, Sec23ip, Septin12, Serpina5, Slc22a14, Slc26a8, Slc35g3, Smap2, Smcp, Spaca4, Spaca6, Spag11a, Spam1, Spata2, Spata3, Spata33, Spata46, Spem1, Spem2, Spesp1, Taldo1, Tas1r1, Tex101, Tex38, Tex44,
Tex46, Tgm4, Tmem217, Tmem249, Tmem81, Tmem95, Tmprss12, Tnfaip6, Tnp2, Tpte, Trpv6, Tsga10, Tsks, Ttc6, Ttll5, Txnrd3, Tysnd1, Ube2j1, Usp2, Vdac3, Vrk1, Wipf3, Zan, Zdhhc19, Zpbp2

Exact source: MP:0005410
